GO term: lead ion binding
Species: Arabidopsis thaliana
Database: Gene Ontology annotations
Description: Binding to lead (Pb) ions.
Identifier: GO:0032791
Parent terms: is a metal ion binding
Aspect: molecular function
Evidence codes: IDA direct assay

Genes annotated directly (3):
- ACBP1 (acyl-CoA binding protein 1): enables, IDA PMID:18182029
- ACBP2 (acyl-CoA binding protein 2): enables, IDA PMID:18182029
- FP6 (farnesylated protein 6): enables, IDA PMID:18823312
